Gene set: collagen trimer
Species: Homo sapiens
Database: Harmonizome dataset COMPARTMENTS Curated Protein Localization Evidence Scores
Description: A protein complex consisting of three collagen chains assembled into a left-handed triple helix. These trimers typically assemble into higher order structures. (Gene Ontology, GO_0005581)
Set type: cellular component
Association: protein-cellular component associations by integrating evidence from manual literature curation
Measurement: association by literature curation

Genes (89):
COL14A1 COL12A1 COL15A1 COL11A2 COL11A1 LUM COL13A1 COL19A1 COL6A1 COL1A2 COL11A2P1 COL4A2 COL4A3 COL4A4 COL4A6 COL5A3 COL9A1 COL5A1 COL10A1 COL4A5 COL2A1 COL1A1 COL6A3 COL16A1 COL8A1
COL7A1 COL5A2 COL3A1 COL18A1 COL9A3 COL9A2 COL24A1 EMILIN2 MBL2 SCARA3 C1QTNF9B WDR33 SFTPA1 SFTPA2 C1QTNF3 EMID1 C1QA COL23A1 C1QTNF1 C1QTNF6 C1QTNF2 C1QTNF7 C1QTNF9 C1QTNF5 MFRP
C1QTNF8 C1QL4 C1QL3 C1QL2 C1QC C1QL1 COL6A6 MARCO COL25A1 COL22A1 FCN1 FCN2 FCN3 COL28A1 COL21A1 COL17A1 EMILIN1 COL6A5 COL6A2 MSR1 GLDN OTOL1 COLQ EDA COL4A1
COL20A1 COLEC11 COLEC10 COLEC12 CTHRC1 ADIPOQ CCBE1 COL8A2 COL26A1 SFTPD C1QB COL27A1 DCN LOX
